VR muscle(WBbt:0008259)
Caenorhabditis elegans, WormEnrichr library Anatomic Associations WormBase 2018

Set type: genes associated with an anatomical structure

Genes (15):
cwn-1, egl-18, egl-20, elt-6, fkh-2, fozi-1, hlh-1, hlh-8, lin-12, pal-1, pes-1, pha-1, pha-4, sem-2, ten-1
